Organism: Danio rerio
Source: Alliance of Genome Resources curated wild-type expression
Aspect: zebrafish anatomy

Genes expressed here (181):
- adarb1a: (Hatching:Long-pec, RNA in situ) PMID:24818983
- angpt1: (Hatching:Long-pec, RNA in situ) PMID:38235293
- aplp2: (Pharyngula:Prim-25, RNA in situ) PMID:22275008
- appa: (Pharyngula:Prim-25, RNA in situ) PMID:22275008
- atf5a (activating transcription factor 5a): (Larval:Day 5, RNA in situ) PMID:32663618; (Hatching:Long-pec, RNA in situ) PMID:32663618; 1 more
- bcl6aa: (Hatching:Long-pec, RNA in situ) PMID:36389136; (Pharyngula:Prim-25, RNA in situ) PMID:36389136; 2 more
- bdnf: (Adult, RNA in situ) PMID:30765816
- brpf1: (Larval:Protruding-mouth, RNA in situ) PMID:18469222
- cacna1aa: (Larval:Day 4, RNA in situ) PMID:31875924; (Larval:Day 5, RNA in situ) PMID:31875924
- cadm1a: (Hatching:Long-pec, RNA in situ) PMID:18095341
- cadm1b: (Hatching:Long-pec, RNA in situ) PMID:18095341
- cadm2a: (Hatching:Long-pec, RNA in situ) PMID:18095341
- cadm2b (cell adhesion molecule 2b): (Hatching:Long-pec, RNA in situ) PMID:18095341
- cadm3: (Hatching:Long-pec, RNA in situ) PMID:18095341
- cadm4: (Hatching:Long-pec, RNA in situ) PMID:18095341
- cart2 (cocaine- and amphetamine-regulated transcript 2): (Larval:Protruding-mouth, RNA in situ) PMID:22700585; (Hatching:Long-pec, RNA in situ) PMID:22700585
- cart3: (Larval:Protruding-mouth, RNA in situ) PMID:22700585; (Hatching:Long-pec, RNA in situ) PMID:22700585
- cart4 (cocaine- and amphetamine-regulated transcript 4): (Hatching:Long-pec, RNA in situ) PMID:22700585; (Larval:Protruding-mouth, RNA in situ) PMID:22700585; 1 more
- cers4a: (Hatching:Long-pec, RNA in situ) PMID:23203913
- cers6: (Hatching:Long-pec, RNA in situ) PMID:23203913
- cnr1: (Hatching:Long-pec, RNA in situ) PMID:22700585
- creb1a (cAMP responsive element binding protein 1a): (Adult, immunohistochemistry) PMID:17531969
- crhb: (Hatching:Long-pec, RNA in situ) PMID:19366623; (Larval:Day 5, RNA in situ) PMID:19366623
- crhbp: (Hatching:Long-pec, RNA in situ) PMID:19366623; (Larval:Day 5, RNA in situ) PMID:19366623
- cry2 (cryptochrome circadian regulator 2): (Larval:Day 5, RNA in situ) PMID:25601102
- dbh: (Larval:Days 7-13, RNA in situ) PMID:18586978; (Larval:Day 5, RNA in situ) PMID:39189071; 8 more
- ddb1: (Larval:Protruding-mouth, RNA in situ) PMID:26225764
- dla: (Hatching:Long-pec, RNA in situ) PMID:38235293
- dmbx1a: (Hatching:Long-pec, RNA in situ) PMID:16733737; (Larval:Protruding-mouth, RNA in situ) PMID:21688347
- dmbx1b: (Hatching:Long-pec, RNA in situ) PMID:16733737; (Larval:Protruding-mouth, RNA in situ) PMID:20860823
- dpt: (Adult, RNA in situ) PMID:23266816
- dre-mir-153a: (Larval:Day 5, RNA in situ) PMID:17711588
- dre-mir-96: (Adult, RNA in situ) PMID:27450238
- fbxo7: (Adult, immunohistochemistry) PMID:23133663
- fgfr2: (Hatching:Pec-fin, RNA in situ) PMID:23850987
- foxp2: (Hatching:Long-pec, RNA in situ) PMID:34650032; (Pharyngula:Prim-25, RNA in situ) PMID:34650032; 1 more
- gabra1: (Larval:Protruding-mouth, RNA in situ) PMID:32205311; (Hatching:Long-pec, RNA in situ) PMID:32205311; 2 more
- gabra2a: (Larval:Protruding-mouth, RNA in situ) PMID:29124181
- gabra3 (gamma-aminobutyric acid type A receptor subunit alpha3): (Hatching:Long-pec, RNA in situ) PMID:29702678; (Larval:Day 4, RNA in situ) PMID:29702678
- gabra4: (Hatching:Long-pec, RNA in situ) PMID:29702678; (Larval:Day 4, RNA in situ) PMID:29702678
- gabra5: (Larval:Day 4, RNA in situ) PMID:29702678
- gad1a: (Pharyngula:Prim-25, RNA in situ) PMID:35769333; (Hatching:Long-pec, RNA in situ) PMID:34650032
- gad1b: (Pharyngula:Prim-5, RNA in situ) PMID:31507372
- galnt18a: (Larval:Protruding-mouth, RNA in situ) PMID:25026003
- gfod1: (Adult, RNA in situ) PMID:32197942
- gfod2: (Adult, RNA in situ) PMID:32197942
- gfra1a: (Adult, RNA in situ) PMID:20572899
- gfra1b (gdnf family receptor alpha 1b): (Adult, RNA in situ) PMID:20572899
- gper1: (Adult, RNA in situ) PMID:19228597
- gria1a: (Larval:Protruding-mouth, RNA in situ) PMID:18224707; (Hatching:Long-pec, RNA in situ) PMID:18224707
- gria1b: (Hatching:Long-pec, RNA in situ) PMID:18224707; (Larval:Protruding-mouth, RNA in situ) PMID:18224707
- gria2a: (Hatching:Long-pec, RNA in situ) PMID:18224707; (Larval:Protruding-mouth, RNA in situ) PMID:18224707
- gria2b: (Larval:Protruding-mouth, RNA in situ) PMID:18224707; (Hatching:Long-pec, RNA in situ) PMID:18224707
- gria3a: (Hatching:Long-pec, RNA in situ) PMID:18224707; (Larval:Protruding-mouth, RNA in situ) PMID:18224707
- gria3b: (Hatching:Long-pec, RNA in situ) PMID:18224707; (Larval:Protruding-mouth, RNA in situ) PMID:18224707
- gria4a: (Hatching:Long-pec, RNA in situ) PMID:18224707; (Larval:Protruding-mouth, RNA in situ) PMID:18224707
- gria4b: (Larval:Protruding-mouth, RNA in situ) PMID:18224707; (Hatching:Long-pec, RNA in situ) PMID:18224707
- grin1a: (Adult, RT-PCR) PMID:17258920
- grin1b: (Adult, RT-PCR) PMID:17258920
- grm2a: (Larval:Protruding-mouth, RNA in situ) PMID:23047810; (Larval:Day 5, RNA in situ) PMID:23047810
- grm2b: (Larval:Day 5, RNA in situ) PMID:23047810
- grm4: (Larval:Day 5, RNA in situ) PMID:23047810
- grm5b: (Larval:Protruding-mouth, RNA in situ) PMID:23047810; (Larval:Day 5, RNA in situ) PMID:23047810
- grm6a: (Larval:Protruding-mouth, RNA in situ) PMID:23047810; (Larval:Day 5, RNA in situ) PMID:22523578
- grm7p: (Larval:Day 5, RNA in situ) PMID:23047810; (Larval:Protruding-mouth, RNA in situ) PMID:23047810
- grm8a: (Larval:Day 5, RNA in situ) PMID:23047810; (Pharyngula:Prim-25, RNA in situ) PMID:35769333; 3 more
- grm8b: (Hatching:Long-pec, RNA in situ) PMID:35769333; (Pharyngula:Prim-15, RNA in situ) PMID:35769333; 4 more
- her15.1: (Larval:Protruding-mouth, RNA in situ) PMID:21688347
- htr1aa: (Larval:Protruding-mouth, RNA in situ) PMID:18839395
- htr1ab: (Pharyngula:Prim-25, RNA in situ) PMID:27703173; (Hatching:Long-pec, RNA in situ) PMID:27703173
- htr1b: (Hatching:Long-pec, RNA in situ) PMID:27703173; (Pharyngula:Prim-25, RNA in situ) PMID:27703173
- htr1d: (Larval:Protruding-mouth, RNA in situ) PMID:18839395
- htr2cl1: (Hatching:Long-pec, RNA in situ) PMID:22521866
- lepr (leptin receptor): (Adult, RNA in situ) PMID:19941865; (Larval:Day 5, RNA in situ) PMID:19941865
- lmx1bb: (Larval:Day 4, RNA in situ) PMID:18053265
- mdkb: (Adult, RNA in situ) PMID:12743018
- meis1b: (Hatching:Long-pec, RNA in situ) PMID:20108322
- meis2a: (Hatching:Long-pec, RNA in situ) PMID:20108322
- meis2b: (Hatching:Long-pec, RNA in situ) PMID:20108322
- mir34a: (Larval:Protruding-mouth, RNA in situ) PMID:17711588; (Larval:Day 5, RNA in situ) PMID:17711588
- mmp15b: (Larval:Day 5, RNA in situ) PMID:22684036
- mpz: (Adult, immunohistochemistry) PMID:21452240
- nectin1a: (Larval:Day 5, RNA in situ) PMID:19097185; (Larval:Protruding-mouth, RNA in situ) PMID:19097185
- nectin1b: (Larval:Day 5, RNA in situ) PMID:19097185
- nes (nestin): (Hatching:Long-pec, RNA in situ) PMID:38235293
- nlgn1: (Hatching:Long-pec, RNA in situ) PMID:20063411
- nlgn2a: (Hatching:Long-pec, RNA in situ) PMID:20063411
- nlgn2b: (Hatching:Long-pec, RNA in situ) PMID:20063411
- nlgn3a: (Hatching:Long-pec, RNA in situ) PMID:20063411
- nlgn3b: (Hatching:Long-pec, RNA in situ) PMID:20063411
- nlgn4xa: (Hatching:Long-pec, RNA in situ) PMID:20063411
- nlgn4xb: (Hatching:Long-pec, RNA in situ) PMID:20063411
- nppc: (Adult, RNA in situ) PMID:35171324
- npy: (Larval:Day 5, RNA in situ) PMID:29329911
- nr4a2a: (Hatching:Long-pec, RNA in situ) PMID:18053265
- nr4a2b: (Hatching:Long-pec, RNA in situ) PMID:18053265; (Hatching:Long-pec, RNA in situ) PMID:18638558; 1 more
- nr4a3: (Larval:Protruding-mouth, RNA in situ) PMID:18822380
- ntrk2b (neurotrophic tyrosine kinase, receptor, type 2b): (Adult, RNA in situ) PMID:30765816
- nxph1: (Larval:Protruding-mouth, RNA in situ) PMID:21688347
- oprd1a: (Larval:Day 5, immunohistochemistry) PMID:29301275
- oprd1b: (Larval:Day 5, immunohistochemistry) PMID:29301275
- oprm1: (Larval:Day 5, immunohistochemistry) PMID:29301275
- or30by3: (Adult, RNA in situ) PMID:36944644
- park7: (Adult, immunohistochemistry) PMID:16942755
- pax2a: (Hatching:Long-pec, RNA in situ) PMID:29124181
- pax6a: (Hatching:Long-pec, RNA in situ) PMID:20108322
- pax6b: (Hatching:Long-pec, RNA in situ) PMID:20108322
- pcdh10b: (Pharyngula:Prim-15, RNA in situ) PMID:16261626
- pcdh17: (Larval:Day 5, RNA in situ) PMID:19449025
- pcdh1a: (Larval:Day 4, RNA in situ) PMID:22001682
- pcdh1b: (Larval:Day 4, RNA in situ) PMID:22001682
- pcdh7a: (Larval:Day 4, RNA in situ) PMID:22001682
- pcdh7b: (Larval:Day 4, RNA in situ) PMID:22001682
- pcdh9: (Larval:Day 4, RNA in situ) PMID:22001682
- pcna: (Larval:Protruding-mouth, RNA in situ) PMID:26225764
- penka: (Hatching:Long-pec, RNA in situ) PMID:23348513
- phox2bb: (Pharyngula:Prim-5, RNA in situ) PMID:18071029; (Hatching:Long-pec, RNA in situ) PMID:18071029
- pin1: (Adult, immunohistochemistry) PMID:28426725
- plxna1a: (Hatching:Pec-fin, RNA in situ) PMID:29107805
- plxna1b: (Hatching:Pec-fin, RNA in situ) PMID:29107805
- plxna2: (Larval:Protruding-mouth, RNA in situ) PMID:29107805
- plxna3: (Pharyngula:Prim-25, RNA in situ) PMID:29107805; (Larval:Protruding-mouth, RNA in situ) PMID:29107805; 1 more
- plxna4: (Hatching:Pec-fin, RNA in situ) PMID:29107805
- plxnb2a.1: (Pharyngula:Prim-5, RNA in situ) PMID:20737504
- plxnb2b (plexin b2b): (Hatching:Long-pec, RNA in situ) PMID:20737504; (Larval:Protruding-mouth, RNA in situ) PMID:20737504
- prkacaa (protein kinase, cAMP-dependent, catalytic, alpha, genome duplicate a): (Hatching:Long-pec, RNA in situ) PMID:30468770; (Larval:Protruding-mouth, RNA in situ) PMID:30468770
- prkacab: (Hatching:Long-pec, RNA in situ) PMID:30468770; (Larval:Protruding-mouth, RNA in situ) PMID:30468770
- prkacba: (Larval:Protruding-mouth, RNA in situ) PMID:30468770
- prkacbb: (Larval:Protruding-mouth, RNA in situ) PMID:30468770
- prkcab: (Larval:Protruding-mouth, RNA in situ) PMID:29341136; (Larval:Day 5, RNA in situ) PMID:29341136
- prkcba: (Larval:Protruding-mouth, RNA in situ) PMID:29341136; (Larval:Day 5, RNA in situ) PMID:29341136
- prokr1b: (Larval:Day 5, RNA in situ) PMID:28648499
- pth1r (parathyroid hormone 1 receptor): (Larval:Day 6, RNA in situ) PMID:41406966
- pth2ra: (Larval:Day 6, RNA in situ) PMID:41406966
- pth2rb: (Larval:Day 6, RNA in situ) PMID:41406966
- rxfp1: (Larval:Protruding-mouth, RNA in situ) PMID:21158758
- rxfp2l: (Larval:Protruding-mouth, RNA in situ) PMID:26173401
- rxfp3.2b: (Larval:Day 4, RNA in situ) PMID:24147554
- sema6d: (Larval:Protruding-mouth, RNA in situ) PMID:17897628; (Hatching:Long-pec, RNA in situ) PMID:17897628
- septin10: (Larval:Day 4, RNA in situ) PMID:39672481; (Hatching:Long-pec, RNA in situ) PMID:39672481
- septin12: (Hatching:Long-pec, RNA in situ) PMID:39672481; (Larval:Day 4, RNA in situ) PMID:39672481
- septin3 (septin 3): (Hatching:Long-pec, RNA in situ) PMID:28261064; (Larval:Day 4, RNA in situ) PMID:28261064
- septin5a: (Hatching:Long-pec, RNA in situ) PMID:28261064; (Larval:Day 4, RNA in situ) PMID:28261064
- septin5b: (Hatching:Long-pec, RNA in situ) PMID:28261064; (Larval:Day 4, RNA in situ) PMID:28261064
- slc25a27: (Adult, RNA in situ) PMID:21464954
- slc2a2: (Larval:Day 5, RNA in situ) PMID:25294126; (Larval:Protruding-mouth, RNA in situ) PMID:25294126
- slc2a3a: (Larval:Day 5, RNA in situ) PMID:31507372; (Adult, RNA in situ) PMID:31507372; 1 more
- slc2a3b: (Adult, RNA in situ) PMID:31507372
- slc6a4b: (Larval:Protruding-mouth, RNA in situ) PMID:18839395; (Hatching:Pec-fin, RNA in situ) PMID:16498236
- slitrk1: (Larval:Protruding-mouth, RNA in situ) PMID:24123428; (Larval:Days 7-13, RNA in situ) PMID:24123428
- slitrk2: (Larval:Days 7-13, RNA in situ) PMID:24123428; (Larval:Protruding-mouth, RNA in situ) PMID:24123428
- slitrk3b: (Larval:Days 7-13, RNA in situ) PMID:24123428; (Larval:Protruding-mouth, RNA in situ) PMID:24123428
- slitrk4: (Larval:Days 7-13, RNA in situ) PMID:24123428
- slitrk5a: (Larval:Protruding-mouth, RNA in situ) PMID:24123428; (Larval:Days 7-13, RNA in situ) PMID:24123428
- slitrk6: (Larval:Days 7-13, RNA in situ) PMID:24123428
- sncgb: (Adult, RNA in situ) PMID:22128150
- spon1b: (Adult, RNA in situ) PMID:22768035
- stub1 (STIP1 homology and U-Box containing protein 1): (Adult, RT-PCR) PMID:34630034
- stxbp1a (syntaxin binding protein 1a): (Hatching:Long-pec, RNA in situ) PMID:26963117; (Larval:Protruding-mouth, RNA in situ) PMID:26963117; 1 more
- stxbp1b: (Larval:Days 7-13, RNA in situ) PMID:26963117
- syn1: (Pharyngula:Prim-15, RNA in situ) PMID:25239370
- syn2a: (Larval:Protruding-mouth, RNA in situ) PMID:25239370
- syn3: (Pharyngula:Prim-15, RNA in situ) PMID:25239370
- tac1: (Adult, RNA in situ) PMID:22430310
- tac3b: (Adult, RT-PCR) PMID:22580006
- tacr3a (tachykinin receptor 3a): (Adult, RT-PCR) PMID:22580006
- tacr3l: (Adult, RT-PCR) PMID:22580006
- tcf4: (Larval:Protruding-mouth, RNA in situ) PMID:17478476
- tenm3: (Larval:Day 4, RNA in situ) PMID:30914911; (Hatching:Long-pec, RNA in situ) PMID:30914911; 2 more
- tenm4: (Hatching:Long-pec, RNA in situ) PMID:30914911; (Larval:Day 4, RNA in situ) PMID:30914911
- th: (Larval:Day 4, RNA in situ) PMID:16209898; (Larval:Day 4, RNA in situ) PMID:18053265; 11 more
- tnksa: (Larval:Day 5, RNA in situ) PMID:26169937
- tnksb: (Larval:Day 5, RNA in situ) PMID:26169937
- tshz2 (teashirt zinc finger homeobox 2): (Hatching:Long-pec, RNA in situ) PMID:20108322; (Pharyngula:Prim-25, RNA in situ) PMID:20108322
- tshz3b: (Hatching:Long-pec, RNA in situ) PMID:20108322; (Pharyngula:Prim-25, RNA in situ) PMID:20108322
- ucn1: (Larval:Protruding-mouth, RNA in situ) PMID:19366623; (Larval:Day 4, RNA in situ) PMID:19366623; 1 more
- ucp1: (Adult, RNA in situ) PMID:21464954
- ucp2: (Adult, RNA in situ) PMID:21464954
- ucp3: (Adult, RNA in situ) PMID:21464954
- zfhx3b: (Larval:Protruding-mouth, RNA in situ) PMID:29718741; (Hatching:Long-pec, RNA in situ) PMID:29718741
- znf536 (zinc finger protein 536): (Adult, RNA in situ) PMID:38331943

Further genes annotated to more specific terms (163):
adcyap1a, adgrl3.1, adra2a, alcama, alcamb, anos1a, anos1b, atp6v0cb, atp7a, auts2a, auts2b, b3gat1a, bmper, ca2, ca8, cabp7a, camk2a, camk2d1, cdh6, cdnf, chata, chrna2a, chrna2b, chrna6, chrnb4,
chst10, ckbb, cldnk, cnga2a, cntn1a, cntn1b, cntn2, crhr1, csrp1a, cxcr4b, cyp19a1b, ddc, dkk3a, dre-mir-221, drgx, egr2a, elavl3, etv5b, fbrsl1, fev, fgf8a, fn1a, gap43, gata3, gch1,
gdnfa, gfap, ghsra, ghsrb, gnrh3, grid2, grm1a, grm1b, grm3, grm5a, hcrt, hcrtr2, hemgn, hoxb1a, hoxc1a, hrh3, htr5aa, id2a, id3, id4, isl1a, kcna1a, kcnab2b, kcnk10a, kcnn1b,
kiss1ra, l1camb, lmx1a, lmx1al, lmx1ba, mafba, maoa, mchr1a, mchr1b, mdga2a, met, mical3b, mir133b, mir219.1, mir92b, msi1b, mt2, mtbl, myo10l1, myo5aa, nefma, ngfra, nhsl1b, nos1, olfm2a,
oprk1, or30bt3, pappaa, pcdh19, phox2a, pink1, pitx3, pmch, pou3f3b, pou4f1, ppp1r1b, prickle1b, prkcg, prkcq, prl2, prok2, prom1a, prom1b, prr12a, prr12b, prr7, prune2, pth3r, pvalb7, pyya,
reln, ret, rln3a, roraa, rxfp3.3b, scn1ba, septin8a, septin8b, setd5, slc17a6b, slc17a7a, slc18a2, slc25a14, slc31a1, slc6a3, slc6a4a, slit3, spred2b, sst2, st8sia2, st8sia4, stau1, tbx20, tlx3a, tmtops2a,
tmtopsb, tph1b, tph2, trh, trpc6b, txnb, ucn3l, urp1, uts2d, valopa, valopb, wdr81, zfyve26

Structure: medulla oblongata
Brain structure that is located ventrocaudal to the cerebellum and just anterior to the spinal cord and contains the sensory and motor nuclei of six cranial nerves. In zebrafish, with the exception of the cerebellum, the ventral remainder of the metencephalon can be separated only arbitrarily from the more caudal myelencephalic portion of the medulla oblongata.
Identifier: ZFA:0000545
Parent terms: is a anatomical entity; is a multi-tissue structure; part of hindbrain; part of brainstem
Child terms with annotated genes: descending trigeminal root (3); facial nerve motor nucleus (18); inferior olive (13); secondary gustatory nucleus medulla oblongata (1); vagal lobe (35); interpeduncular nucleus medulla oblongata (13); lateral line sensory nucleus (46); medial funicular nucleus medulla oblongata (2); nucleus isthmi (11); octaval nerve sensory nucleus (20); reticular formation (79); sensory trigeminal nucleus (12); facial lobe (27); glossopharyngeal lobe (8); griseum centrale (30); lateral longitudinal fasciculus (9); locus coeruleus (29); nucleus lateralis valvulae (24); dorsal motor root of V (1); sensory root of facial nerve (2); viscerosensory commissural nucleus of Cajal (1); abducens motor nucleus (4); nucleus of the medial longitudinal fasciculus medulla oblongata (10); trigeminal motor nucleus (23); octaval nerve motor nucleus (4); area postrema (2); Mauthner neuron (19)
